DDX60
Homo sapiens, miEAA, miRTarBase mature

microRNAs (2):
hsa-miR-1-3p, hsa-miR-26b-5p
